Organism: Homo sapiens
Source: ChEA3 tissue library, osteoblast
Content: genes co-expressed with the factor in samples of this tissue

Co-expressed genes (300):
ZNF625, H1-3, RP11-106D4.3, H1-1, CTC-422A18.1, RP4-597J3.1, H4C1, RP11-709A23.2, NPM1P11, RP11-648O15.1, RP11-106E7.1, YAF2, H2BC17, CFAP299, CTD-2026D20.3, PIGFP2, PPP1R26P1, SLC2A3P4, SPATA7, ZNF394, UBE3D, POTEG, DNAAF2, RP3-472M2.2, H3C8,
MRPS21P9, SRP54-AS1, CRIPT, RGS9, L3MBTL4, SAMD13, PTCH2, CCNB2P1, TP53RK, NECAB1, FEZF2, SPCS1, GIMAP2, PRLHR, GCG, SPAG16, VSTM1, H2BC8, H3C13, SYCE3, MRPS30, C18ORF21, RP1-296G17.3, AKR1C6P, GTPBP10,
SMIM8, GTF2B, VENTXP5, GC, CLDN10, RP11-212F11.1, RP5-864K19.6, CTD-2540L5.9, BRAP, STPG4, C7orf33, C16orf54, ZNF586, RP3-405J10.5, LCN15, TTC32, RP11-618N24.1, ZFAND1, CCNH, RPL23AP36, SMIM11, GSTA9P, RAD17P2, MRPL15P1, STKLD1,
DHRS4L1, RP4-539M6.18, IGHVII-28-2, PHOX2A, AC004022.8, ZNF277, RP11-123C21.1, RP11-641C17.4, LYPLAL1, PDE6C, C8orf44, ANAPC10, MGAT4EP, HOGA1, HMGN2P31, RP11-83J16.1, RP11-358D17.1, PRPF18, CRYBA1, RP11-546M4.1, ERCC8, RP11-160A9.3, RP4-789D17.4, RNF19BPY, RP11-210H10__A.1,
CTD-3236F5.1, AC144530.1, RP11-580P21.1, AC138517.5, DEFB4B, ARIH2OS, OLFM3, RP11-508N22.6, AC006335.11, GAPDHP51, SATL1, OR4F15, PUS3, RPS24P8, RP5-1107A17.2, CLPS, IGHV1-3, LINGO4, AC009506.2, FABP5P10, CEP70, RP11-263C16.2, CTD-2651B20.5, TSGA13, H2BC14,
MTND2P8, POTEM, ZNF253, RP11-395C17.1, TRMT11, RPS23P6, AC007969.5, TRAJ16, H2AC8, RP11-496B10.1, RP11-330C7.3, MNAT1, RP11-432M8.9, ZNF965P, NPAP1P2, OR51A8P, LRRC26, MTCO3P20, IL23R, TRAJ42, TMPRSS11E, OSBPL9P4, GUCA2B, U82671.8, RP11-844G16.1,
KLRC3, RP11-697N18.1, AC009892.2, AC079907.1, AF228730.5, BCRP6, DHFRP2, DUXAP3, RBMY1F, RP11-10F11.3, RP11-393B14.2, RP11-399L7.3, RP11-463J7.3, RP11-507F16.1, RP11-812E19.13, RPSAP65, ELOCP12, ELOCP6, TRAPPC2P7, TRBV7-7, VN1R65P, AC138623.1, CTB-49A3.1, FLT1P1, HMGN2P22,
KRT18P43, LOC401913, MED13P1, MTND1P17, OR4A21P, RHAG, RP11-104D21.2, RP11-12N13.2, RP11-191L9.5, RP11-368M16.8, RP11-424I3.1, RP11-488I4.2, RPL12P5, RP11-158I3.1, SOX14, RP11-630H24.3, GOLGA5P1, RP11-515C16.1, UGT2B28, CYP4F44P, RP11-218F4.2, RP11-1016B18.1, PRAMEF1, RPS3AP47, TYRO3P,
RP5-1055C14.6, LGALS7, OR2W5, RP11-107P7.6, SUMO2P17, MARK2P5, UBE2WP1, H3C1, RP11-247I13.6, RP11-106J23.1, AC009541.1, ADAM2, RP1-59B16.1, OPRPN, DPY19L2P3, RBMY1J, OR7A15P, RAB28P1, FRG2IP, OR4C7P, RP11-3K16.1, RP11-639F1.2, RP11-597D13.7, HNRNPA1P35, HMX2,
SSX2, MTCYBP29, OR4A5, RP11-427E4.1, CTD-2396E7.7, LL22NC03-88E1.17, RP11-98P2.1, ZNF543, LCE1E, MTCO2P31, BCL9P1, FAM30B, OR6C64P, RP1-101K10.4, CLK3P2, IGLV6-57, RP11-229C3.4, RP11-134L4.2, RP1-249H1.3, GSG1L2, PRSS29P, PEAK3, OR5M13P, AC006326.3, RP11-476I15.6,
RAB9A, CTD-2037K23.1, REM2, RP11-404F10.5, RP11-313P13.4, CETN1, CKS1BP7, TEX47, CTB-70D19.1, GU182352.1, AC073476.1, RPA2P2, MEIG1, TEX13D, CFAP141, C1orf50, RP5-1128N12.2, BORCS7-ASMT, OR7E145P, INSM2, HNRNPH1P2, OR7C2, H2BC11, RP11-759A9.2, DNAJB5P1,
RP11-321E2.8, RP11-321E2.9, RP11-549A6.1, H3C7, RPS27P15, TRIM43B, UGT1A10, TCEAL5, WNT10A, TARM1, OR4C48P, CTD-2014B16.1, MSANTD1, CXCR2, TCN1, IGFL1, KRT126P, LYZL2, CTB-25J19.1, SIGLEC22P, RPS23P1, C3orf49, AC010412.1, AC022405.1, ETNPPL

Transcription factor: ZNF2 (zinc finger protein 2)
